Organism: Homo sapiens
Source: miEAA, miRTarBase mature

microRNAs (63):
hsa-miR-106a-5p hsa-miR-106b-5p hsa-miR-1229-3p hsa-miR-1285-5p hsa-miR-129-5p hsa-miR-1292-3p hsa-miR-17-5p hsa-miR-20a-5p hsa-miR-20b-5p hsa-miR-216a-5p hsa-miR-27b-5p hsa-miR-302a-3p hsa-miR-302b-3p hsa-miR-302b-5p hsa-miR-302c-3p hsa-miR-302d-3p hsa-miR-302d-5p hsa-miR-302e hsa-miR-3609 hsa-miR-3672 hsa-miR-372-3p hsa-miR-373-3p hsa-miR-4267 hsa-miR-4312 hsa-miR-4422
hsa-miR-4428 hsa-miR-4438 hsa-miR-4445-5p hsa-miR-4448 hsa-miR-4524a-3p hsa-miR-4710 hsa-miR-4766-5p hsa-miR-4783-5p hsa-miR-4796-3p hsa-miR-488-3p hsa-miR-5004-3p hsa-miR-512-3p hsa-miR-519d-3p hsa-miR-520a-3p hsa-miR-520b-3p hsa-miR-520c-3p hsa-miR-520d-3p hsa-miR-520e-3p hsa-miR-526b-3p hsa-miR-548ah-5p hsa-miR-548e-5p hsa-miR-5681a hsa-miR-578 hsa-miR-627-3p hsa-miR-6511a-3p
hsa-miR-6511b-3p hsa-miR-6730-5p hsa-miR-6736-3p hsa-miR-6784-3p hsa-miR-6807-5p hsa-miR-6862-3p hsa-miR-6864-3p hsa-miR-6888-5p hsa-miR-7151-3p hsa-miR-7855-5p hsa-miR-8055 hsa-miR-8068 hsa-miR-93-5p

microRNA set: SNAP47
